GO term: corticotropin-releasing hormone receptor 1 binding
Species: Homo sapiens
Database: Gene Ontology annotations
Description: Binding to a corticotropin-releasing hormone receptor 1 (CRHR1). CRHR1 is the major subtype in the pituitary corticotroph, and mediates the stimulatory actions of corticotropin-releasing hormone on corticotropin hormone secretion. CRHR1 are also located in cortical areas of the brain, cerebellum and limbic system.
Identifier: GO:0051430
Synonyms: CRHR1 binding; type 1 corticotropin releasing factor receptor binding; type 1 corticotropin-releasing factor receptor binding
Parent terms: is a corticotropin-releasing hormone receptor binding
Aspect: molecular function
Evidence codes: IBA biological aspect of ancestor; IEA electronic annotation

Genes annotated directly (3):
- GNAO1 (G protein subunit alpha o1): enables, IBA
- CRH (corticotropin releasing hormone): enables, IBA
- UCN (urocortin): enables, IBA; IEA
